Organism: Mus musculus
Source: miEAA, GO Annotations indirect mature

microRNAs (48):
mmu-miR-5113, mmu-miR-329-3p, mmu-miR-467f, mmu-miR-881-3p, mmu-miR-340-5p, mmu-miR-145a-5p, mmu-miR-466p-3p, mmu-miR-1903, mmu-miR-466m-3p, mmu-miR-136-5p, mmu-miR-466d-3p, mmu-miR-5119, mmu-miR-466i-5p, mmu-miR-466d-5p, mmu-miR-467g, mmu-miR-335-3p, mmu-miR-210-3p, mmu-miR-7b-5p, mmu-miR-342-3p, mmu-let-7b-5p, mmu-miR-466o-3p, mmu-miR-362-3p, mmu-miR-1247-5p, mmu-miR-466i-3p, mmu-miR-98-5p,
mmu-miR-466b-3p, mmu-miR-875-5p, mmu-miR-466k, mmu-miR-541-5p, mmu-miR-297b-3p, mmu-miR-466f-3p, mmu-miR-181a-5p, mmu-miR-466e-3p, mmu-miR-149-5p, mmu-miR-466n-3p, mmu-miR-377-3p, mmu-miR-503-5p, mmu-miR-24-3p, mmu-miR-466l-5p, mmu-miR-29b-3p, mmu-miR-17-5p, mmu-miR-5098, mmu-miR-1b-5p, mmu-miR-466c-3p, mmu-miR-466a-3p, mmu-miR-669m-3p, mmu-miR-19b-3p, mmu-miR-324-3p

microRNA set: positive regulation of activin receptor signaling pathway (GO:0032927)
